# 16166618-SuppTable4

Organism: Homo sapiens
Source: Harmonizome dataset GeneSigDB Published Gene Signatures
Set type: PubMedID
Association: gene-PubMedID associations by PubMedID of publication reporting gene signature
Measurement: association by data aggregation

Genes (1628):
DMXL2, PTGER3, NEDD4L, TMEM238, ABCA9, SYN1, AKR1B10, FNIP2, C1QB, LACC1, SPIRE1, CENPV, EVI2A, PLEKHO1, REEP5, CORO2B, FLVCR1, NOD1, RAD51AP1, AIG1, BEX1, PPARG, ACSL4, COLEC12, MBNL3,
ARHGAP15, FHIT, IL17D, ABTB2, DEPTOR, PTK2, CCL2, H2AZ2, RBP4, TRIM35, ACSL3, SCD, ZFP36L2, MTHFD2, RERE, TF, ESR1, PDLIM7, LCOR, VEGFA, MYO6, ID1, SERPINE1, AHCYL2, CORO6,
ECH1, TANC2, TNFRSF21, CHSY1, ARHGAP30, PIK3AP1, PAK1, FAM149A, MICAL2, DBNDD2, RHOBTB1, SPRED2, SPEF1, ADGRG6, ABCA1, TBC1D9, SNX16, SLC22A4, PPIP5K1, PRDM1, KIF11, GDA, ITGB5, ST6GAL1, C3AR1,
EPS8, CD80, ARHGAP39, PWWP3B, NOL4L, ANXA7, METTL15, OLR1, S100A6, CFP, ATM, CDH1, PTGIR, KPNA4, TNRC6B, ZFYVE26, MARCKS, LIMS2, DIPK2A, RCN2, USP6NL, ST8SIA4, ORM1, EIF4E, TCIRG1,
KIF13A, PLBD1, ZBTB4, KLK3, RIPOR2, MAVS, VPS13D, ITPR2, ACP2, SIK1, XDH, MFSD11, SNX8, PHTF2, ZDHHC20, DLG3, CDC42EP3, GNB4, CKS1B, CCR7, PON2, METTL6, PPP1R12A, C4B, PLA2G15,
CHCHD4, SMARCA5, TRIP6, CALML4, ASXL1, SLC7A1, SMAD1, SLC2A3, CLINT1, RAB44, REXO2, LIMA1, TUBA1A, ABR, GCSAM, WEE1, CKS2, HLA-DQB1, NR4A2, GIT2, GPR160, NLRC5, CHD9, TOP2B, GRAMD4,
CD36, TENT4B, TMEM237, E2F7, MTPN, MCM3, L1CAM, STAC2, SLCO2B1, FOXK1, CENPF, TMEM176B, RAB29, ACOX1, FAM117A, MREG, HLTF, MYD88, ASPH, USF3, MFSD6, LPGAT1, PBK, GNA13, SLC41A2,
GMCL1, SEC14L2, SLAMF7, NDST1, HPSE, FLRT2, EPSTI1, LONRF1, GCSH, PARP4, AKAP5, TUBA4A, OIT3, TAF7, SERPINB8, IFFO1, MOB3B, KLRB1, SAMHD1, PDE7B, CLEC4C, RASGRP1, EGR2, TMBIM1, SEL1L3,
CALCRL, NIBAN1, NRIP1, LYPD6B, NUDT16, P2RY13, LPIN2, LY9, XPOT, FBXL2, SGMS1, SLC6A4, RNF180, ITGAL, SLC25A13, SH3GLB1, SH3BGRL2, CD300C, TSPO, TRIM37, ZC3H4, SDCBP, AK8, ARMC8, GLUL,
TSPAN5, DNAJC15, LAIR1, IGF2R, GNG11, IFT70B, PLEKHG3, NUDT12, PRKCH, PAG1, PCYOX1, KCTD20, MSR1, NKAIN1, CTCF, FIGNL1, PEX16, PEAK1, TK1, MAP3K5, IFT81, BATF3, LACTB2, MN1, SIGLEC5,
ZDHHC14, FASTKD5, C9orf43, PBXIP1, UBR5, FSCN1, TNS4, CHAC1, CSF1, PLK2, ANTXR2, ALDOC, CD38, ADTRP, GSTK1, CUEDC2, VASP, TMEM243, PLK4, MAN1A1, PSTPIP2, RNF13, CMTM7, SERPINB1, CCN3,
THBD, FMO5, EHHADH, ERO1A, KLRD1, EID2, GPT2, CTSE, ID3, SFPQ, BAIAP2, NDUFAF1, FAM171A1, GABARAPL1, POU2AF1, MNDA, SLC28A2, HOPX, CDK18, MORN4, LRIG3, SIPA1L3, NRM, KLC4, CFH,
CSAD, HFE, ASPM, DYNLT3, SDC1, CD37, OSBPL3, TIFAB, CD84, TTC39A, CD2, TAMALIN, TENM4, CSTF2, PLPP3, SMIM5, DEF6, LDLRAP1, LMO4, IL17RA, RREB1, ICOS, ZNF597, IFITM3, FUT7,
ARIH1, ARHGEF11, INO80C, SDF4, PNPLA3, PIGO, IKBKE, RGL1, PFKFB4, EZR, P2RY10, TOB1, NRROS, PARVG, VMP1, RPS6KA5, PKD2, IRAK1BP1, PTGER4, ANKRD44, RRM1, XRCC5, SESTD1, TIPIN, SLBP,
ANG, VPS37B, TBC1D9B, GMFG, CIB2, UPP1, TRAF1, LTA4H, CCNG1, FAM168A, PTBP3, AQP9, POGK, SCPEP1, PURA, SVIL, C9orf152, F11R, IL1R2, RGS18, DCBLD2, SYDE2, ENPP4, GLRX, CLEC5A,
MAPKAPK3, GAS6, CCL5, P2RX4, SASH3, STX6, GNB1, GMDS, MEGF9, ZNRF3, MANBA, TMEM35B, MTA3, SPRY2, HEPACAM2, TALDO1, CCR5, SPSB4, ASAH2, PRRC2B, BLTP3B, ARL4C, RPL5, RTN4, PLET1,
DMD, TFDP2, RFFL, FPR2, S1PR3, MKI67, IFT122, TNFRSF11A, ID2, PRKAR2B, SNAP23, NAA80, RPGRIP1, KCTD14, PTPN12, CD300A, VASN, NUCB2, ANKRD33B, RSF1, FGFR1, ARRB2, SPRED1, SCARB1, PRR5L,
MAP4K2, CD302, PPP2R1B, LOC81691, CORO1A, TRIM7, SATB1, SEMA3E, SEC24D, RCAN1, PBX2, SPTLC2, EML4, ACER3, ECM1, S100A8, CCNA2, GSPT2, PLPP2, ENPP1, UQCC6, ALOX5, CPNE8, NAGLU, NINJ1,
FAM234B, ANKH, PSD3, PDZD8, CXCL16, NUFIP2, FMNL1, SUCLG2, COX6A2, FYB1, TEX9, C1QA, ADSS2, CD9, EGR1, CTLA4, SIRAL1, VPS54, GAB2, PRDX6, SHC1, GMPR, VASH1, ARNT2, NPAS2,
DNMT1, SH3PXD2A, CSTB, TREML2, RBPJ, CYB5R1, ATP8B2, KITLG, DBF4, ZCCHC7, PDXK, HLA-DOB, FMR1, CKB, VGLL4, MCM6, MRAS, KANK3, NCAPD3, KDM7A, ABCB4, KYNU, BCOR, PRXL2B, TMX4,
MID1IP1, CDK14, LIPF, IGLC3, DAAM1, SDC4, TCEAL8, MAP2K5, SLAMF8, ABCC4, PHGDH, MYH9, AIFM2, FFAR4, BCL2, ARRB1, MIS18BP1, S1PR1, SORBS1, USP18, TCF7L2, PNPLA8, ARAP2, ZNF451, MAP3K20,
LAT2, SIK2, VCL, ACOT2, GPNMB, ARHGEF39, ESD, C1GALT1, SLFN5, MAFF, RASGRP3, CHMP1B, ERGIC1, ARL2, SHPRH, CFL2, LRP4, CHIC2, NEK2, PAQR7, FLYWCH2, DNAJB9, TRIP13, GPR65, ODF2,
NAV2, PDGFA, ZXDB, CREB3L1, LIMS1, MATK, SLC9A6, POLR1H, LRRK1, CHID1, PPP1R9A, PERP, SMARCC2, ENDOD1, DUSP9, BAZ1A, TRAC, AXL, LDLRAD3, MYLIP, UNC119, GNG12, RASSF5, ERMARD, LEPR,
PTPN22, CDC42SE2, IFNAR2, ZNF770, IL18, PILRA, RCSD1, HOOK1, APOBR, CELF4, CALD1, ATP10A, MMD, PPCDC, PLS3, NPY, KIF22, CEP55, CCND1, GRAMD1C, SPART, NCOR2, TMEM216, NXPE3, FLVCR2,
IL2RG, ABHD15, AS3MT, FMNL3, TNFRSF18, PKP2, CHCHD10, ATP2A3, SPTSSA, SLC23A2, PRKCB, ABCB1, GNG2, SFTPC, SLC29A3, KIF3A, ITGAM, PLD1, IDI1, MET, FEZ2, RAB38, EYA4, RCN1, NDRG1,
FCGRT, PAM, MDM2, FAM234A, TOP2A, NUP210, MATN2, UBR1, PKDCC, IL7R, DYNLT2B, PRKDC, KCNN4, ARHGEF2, GCNT2, HCFC1, HCAR2, PEX11A, SYNGR1, STARD4, PCNT, CLBA1, EMILIN1, TFRC, THBS1,
GRK3, PARN, ADARB1, SLC40A1, CDYL, EPHX1, IL11RA, FYCO1, CD24, DPP4, DDIT3, MDC1, PRKX, GLA, PGAM1, CD93, RRAGA, CLMP, CACNB4, CYRIA, CREM, MEIS1, PEA15, EMP1, FBXO30,
ATP6V0A1, PDE7A, ADO, SEPHS2, TMEM65, CD151, FBXO32, TYRO3, CD3G, ADAM23, DBP, IFT57, ACACA, ADAMTSL5, S100A4, PELI2, CD40, PANK1, SCAMP2, TP53I13, GRHL1, IFNAR1, ACIN1, DGKG, GRAMD1B,
KIF23, SLC41A1, FAM53B, SMPDL3B, PER2, KRT19, TMPO, SORT1, NLN, ABHD3, GPAT3, SPSB1, DPY19L3, CTTNBP2NL, ATRNL1, CADM1, HDAC10, BTLA, RRM2, ODC1, CLN5, MAK, SPEG, MTMR7, PIK3CB,
RPS4Y2, AHR, PPP1R18, TOX4, KIF18A, PLAU, DCTN4, LDLR, TNFSF14, IL36R, ALCAM, FAM199X, MARVELD2, HIVEP3, LTBP3, AEBP2, TSPYL1, ARHGAP10, B4GALNT1, LGALSL, GSR, SARS1, TFPI, ATP6V1H, EHBP1,
PLXNB2, ZNF560, SSH2, CDC42EP5, PRAG1, FMNL2, APOBEC1, SLC16A1, ASB4, ACAT1, MUM1, WDFY3, DGAT1, DBI, GPRASP3, C19orf38, OGFRL1, SPAG5, HK2, GOT1, GMIP, FGF11, PNPLA7, STARD9, GUCA1A,
TLR2, KNOP1, DDX43, CMBL, FPR1, MCUB, RAB18, IGHM, ARHGAP26, CLEC4D, PHKA2, FAM20C, STX11, LY75, UAP1L1, KLF7, ST3GAL5, TTC7A, FRMD4A, PDE4DIP, ZBTB46, FN1, PTRH1, GSTM2, TESK2,
CHST15, FBXO4, PID1, SERINC5, CTSL, PTPRCAP, SYNE2, CENPH, GPR183, CAMK2G, SAMTOR, NCAPG, CPNE2, IL16, ZNF22, MARK2, PITPNM1, BMF, USP2, MCF2L, LGMN, SNX10, ADGRL3, IFT140, ADAM19,
PYGO2, HSPA4L, MGAM, STK26, PTGR1, B4GALT6, KAZALD1, H3C4, GUCD1, AMACR, SCLT1, CERS2, IFITM1, BIRC5, CKAP4, KCNE3, TES, TMEM170B, HLA-DQA1, CPNE5, H2BC21, CPQ, CD33, DIPK1A, MGAT4A,
TBC1D10C, PLD2, QSOX2, TMEM37, DIP2B, PNPLA5, ABCC3, UXS1, BANK1, AHCYL1, TIRAP, ABCG1, PHF3, SLC7A2, CDKL2, LTB4R, AARS1, UGCG, PLAC8, NEDD9, ECE1, MED14, TEC, IGF2BP2, DEXI,
MAPK6, GGTA1P, DNMT3A, EMB, RHOC, NFATC2, SLC11A1, MTMR10, ENTREP1, PRKAR1B, ACOT1, CSF2RBP1, CCDC82, ANGPT2, MARVELD1, ATAD2, PMAIP1, DNAAF4, KRT79, ATP2B1, WFS1, KMO, TBC1D30, GIMAP8, RALB,
N4BP1, NCEH1, CDO1, RIMOC1, ETV1, ATP1B1, ARHGAP6, ERF, FADS1, TAB3, CXCL14, C1orf21, LRRFIP1, ARMCX2, ITGA4, ANGPT4, TSPAN3, CYTH3, ACSL1, DST, FNBP1, FKBP1A, SLMAP, OTULINL, PALLD,
STT3B, DRAM1, LRRC8A, TIMP1, MFSD1, LCORL, TACC2, BCAR3, MKRN1, ARL13B, RPA1, KMT2E, MIR25, IGKC, BMP2K, SMS, CD79B, OXSR1, AKAP7, OCLN, NDC1, AMZ1, IMPA2, SGO2, SNRK,
ADIPOR2, ANLN, MCEMP1, ARHGAP31, ANXA4, ANPEP, RNASE2, FABP1, STXBP6, HSPA12A, TBC1D8, GPC1, MEX3C, CENPE, LTB, MAFB, SMYD2, SORL1, SPP1, CYP4F2, CARD11, EFR3A, VAV2, ATXN1, CHD7,
DOCK4, CYP2R1, SRPK2, HEXB, SLC15A2, SRSF1, CEACAM1, HIP1, CPEB1, GALNT1, SEMA6D, NEO1, ADORA2B, ITIH5, SLC38A6, PCLAF, MAF, CENPI, CYFIP2, PLK3, NOSTRIN, SH3D19, HIPK1, CCDC102A, METAP1,
TJP2, ESCO2, EPCAM, F13A1, NAT9, SIK3, BCL2L1, ALKBH7, SLC27A1, RUNX3, PHF2, ARID2, PLXNA1, FFAR2, UBASH3B, SOCS6, CIITA, FGL2, C19orf12, LRP11, SCARB2, CIDEC, GASK1B, TIMD4, ETS1,
ATP6V1C1, CCNB2, C2CD5, CCPG1, CDC40, DAPK1, NOCT, ENO2, CEP120, HNMT, PSTPIP1, MS4A7, KCNN3, NUP54, ENC1, NUP50, ACSS1, CLEC4M, SLFN13, AARSD1, HBEGF, NEURL1B, ABCD2, FABP4, CCDC71L,
RAMP3, ANKRD11, SCLY, ATRX, PDLIM1, P2RY1, SERPINB9, OXCT1, MXD3, ADGRE5, PACC1, CNN2, EIF2AK3, FLT1, CMTM3, PLCG2, CD44, PPT1, MCCC2, ITSN1, B3GALNT1, RRAGD, PPP1R12B, CARD19, DIDO1,
LPIN1, CD47, PDE2A, BTBD19, TMEM273, TENT5C, CD300LB, TLNRD1, LPAR6, TMEM263, RIF1, COA5, LAMP2, LTC4S, ENPP6, BBX, FGD2, SOCS5, SRC, RASA4, NT5E, HELB, GLB1, SELP, RBM7,
GRN, KLHDC4, IL3RA, RAMP1, ALDH2, TPI1, PRRT1, HPGDS, ACVR1B, SELL, MMP12, FGD6, RAI14, RLF, STXBP5, IRF4, BDH1, ARMC9, ARID5B, ADAMTS2, KIT, DIP2C, C1orf54, CASS4, TOPBP1,
LRP8, SLC66A2, SEPTIN3, IL4I1, GYPC, TGS1, SLC6A8, PXMP4, IFI16, LCK, GATA3, ATXN7L1, TTC3, PPP1R3D, AGMO, NLRX1, GPR68, GSDME, SERINC1, G2E3, TMEM268, IRAK3, SNX2, RARRES1, DDX46,
TNS1, ABHD5, LRPAP1, NCK2, BLNK, ENO1, DOCK5, PXYLP1, TLE1, PAPSS2, NSMAF, F5, CD200R1, SMC2, AFAP1, ENHO, GINS2, MGAT5, OGDH, RUNX1, PPIC, ATAD5, ITPRIP, CAB39, INTS12,
ADRB1, CACNA1D, OSBPL8, PYCARD, RPIA, BCKDHB, MYCBP2, PYGL, IGLC2, TREM1, PRDX2, HTRA2, LGALS1, RNF128, YBX3, LZTS3, NIN, EBI3, FNBP1L, HS3ST3B1, SIPA1L1, SH3KBP1, SNN, IL33R, ATG12,
ECHDC1, FCGR2B, OAS1, GREB1, FRK, FHOD1, KLK8, SULT2B1, KCNQ1, NAV1, GRB7, FOLR2, IGF1, CA6, MBD4, BTBD3, NR3C2, HILPDA, CRTAP, UHRF1, TIGAR, ADCY7, SLC52A3, GOLM1, TCF19,
HEBP1, FRY, SP4, E2F5, C1QC, CTSB, TRIP4, ATP6V1A, AZIN1, ANXA3, PTPRO, HAL, ITGB7, METRNL, INSL6, TUBB2A, GPR171, DMAC1, PLEKHG1, SLCO3A1, SMPD1, TGM2, NCOA1, SLC31A1, CNN3,
ETFBKMT, NFATC1, RABGAP1L, CHD5, KLRG1, SLC39A10, CLEC10A, ECT2, PREX1, GPR132, ARHGAP9, SERPINB6, MFGE8, PDPN, LIMD2, ADAM10, FAM120C, PCYT1A, CIBAR1, RFWD3, ARL5A, GSAP, HIF1A, IGF2BP3, DOCK10,
VWF, LPAR1, NAIP, CYB561, DUSP4, IQGAP2, SNX6, RELL1, CA4, ABHD17C, MCAM, FCHSD2, CERS5, TGFBR1, SLC9A2, EIF1AX, PDE5A, AFDN, ACAA1, NAP1L1, DNAJB13, RBL1, TRIB3, MINDY1, GARIN5B,
IKBIP, OGT, REPS2, RAD51, CIPC, MGST1, KCNJ15, GTPBP1, TOP1, NCAPD2, PLXNC1, BUB1, BCAS1, SCAMP4, TNFRSF1B, ZRANB3, HTR2C, TNFSF12, MICAL3, DHRS13, MCOLN2, ETL4, PDLIM4, NARS1, ADSS1,
APBB2, H2AC13, CDON, GAS7, IFT25, SYCE2, SMC6, L3MBTL3, TMCC1, RUNX2, GORAB, PPP1R3B, GPRC5B, HK1, PURB, TREM2, TSPYL4, NCOA4, GTSF1, C5AR1, CLEC16A, SPECC1, CYB561A3, APOE, TSPAN4,
RAP1GAP2, MMP13, SMYD1, IKZF1, RASSF4, CCDC86, YAF2, COXFA4L3, GGT5, CTSA, ITGAE, MARCHF4, ARL4A, PABIR2, GGH, VSTM2A, ZBTB1, CDC50B, DEPDC7, CCND2, LIFR, BZW2, UCP3, ZNF467, CDC25B,
PATJ, KNTC1, ADCY3, LYPLA1, DNAAF10, SEPTIN9, MAGED1, BIN1, SLC7A8, ZMPSTE24, WSB2, TIMP2, LHFPL2, LY6D, GPR155, TMCC3, BASP1, LSR, ST18, LPXN, CENPK, HLA-DRA, ERMP1, ALG2, SEMA4A,
LUZP1, GRAP2, TNFRSF13B, E2F8, HIVEP1, MSRB2, VRK1, GNG10, CLIC4, PDE8B, TMEM245, HTATIP2, SHB, RAB11FIP5, PTGFRN, CD28, DCAKD, FABP5P2, TRBC2, USP48, CKAP2L, STIL, CTSK, RIPK3, SLC12A2,
CYP27A1, VAT1, SHCBP1, ABHD6, CASP7, DIAPH1, BST1, IPMK, FGR, TACC3, TLR1, VPS35, CXCR3, SLC19A2, FAM89A, SBSN, BID, CCL17, PAPSS1, POGLUT3, BCAT2, KLHL15, S100A1, ARHGAP11A, CKLF,
SESN1, VCAM1, FAM107B, CXCR6, PPP1R13B, MICAL1, CYP2J2, STRIP2, SLC37A2, LENG9, HIC2, ARID5A, CCNE2, MLF1, CD164, ETV5, TMEM40, HMGN3, ADAM22, RESF1, CA2, LYRM4, METTL1, TUBB2B, MCTP2,
HECTD2, NFIA, ADAM8, TNS3, EVL, RASSF8, ZCCHC14, HSPB7, AKAP13, CD86, CMKLR1, TREML4, CCL22, ACTN1, AMDHD2, LRCH1, GALNT3, RFX7, ST6GALNAC4, NUSAP1, NFIX, SHMT1, SLC68A1, GIMAP6, SKIL,
SLC2A1, GPCPD1, SMURF2, ERG28, PRNP, NDFIP1, BUB1B, GAS2L3, EIF2AK4, ASNS, HVCN1, NUPR1, TNFSF13B, FCGR1A, GRAMD2B, CPD, CIRBP, ZNF507, C2, ARL8B, ARHGAP29, PRC1, IFITM2, RASSF3, GOLPH3,
CCDC50, CBFA2T3, ANGPTL4, CRAMP1, NET1, MMP19, PRIM1, TIAM1, FBXL14, RC3H1, ATP13A3, SULF2, DOK3, FAR1, CA13, STK10, EZH2, RPUSD3, CYP51A1, BRCA1, ADI1, MLPH, PMP22, HSD3B7, APH1B,
FRMD4B, CLMB, ACBD6, CX3CL1, FLNB, WLS, BCL11A, AKT3, PTK2B, RAPGEF6, AURKB, PSMD8, HSPA13, SNX1, FSTL1, HDAC9, RILPL1, CAPSL, TSC22D2, SLC12A7, LBH, HK3, AOAH, TRAPPC6B, MIR24-1,
MELK, MCM4, CHAC2, GAB3, XYLB, PHLPP2, UVSSA, IGFLR1, INSIG1, SLC7A7, OTUD1, CSNK1E, IL10RB, ITPRIPL2, SENP2, DUT, POSTN, RHOF, OPTN, RNF14, B3GNT5, PF4, PLA2G7, HAUS6, DENND11,
BMX, SKI, SLC39A8, BRPF1, HCK, MLEC, NRG4, FAM217B, RIMS3, SPN, WWTR1, DNA2, FGGY, POM121, SLC16A10, PVR, HAVCR2, CCR2, ARPP19, TMEM51, TOR3A, LPAR4, ZNF608, TWSG1, MYO5A,
ATF5, CH25H, SLC7A4

Study: PMID:16166618
Link: http://genesigdb.org/genesigdb/signaturedetail.jsp?signatureId=16166618-SuppTable4
